Cataract (part 2 of 2)
Homo sapiens, Human Phenotype Ontology gene annotations

A cataract is an opacity or clouding that develops in the crystalline lens of the eye or in its capsule.

Identifier: HP:0000518
Synonyms: Cataracts; Clouding of the lens of the eye; Cloudy lens; Lens opacities; Lens opacity
Parent terms: is a Abnormal lens morphology
Child terms with annotated genes: Developmental cataract (159); Subcapsular cataract (139); Juvenile cataract (11); Presenile cataracts (4); Progressive cataract (2); Polar cataract (19); Zonular cataract (52); Membranous cataract (2); Capsular cataract (2)

Genes with this phenotype in their diseases, continued:
- PAH: phenylketonuria (OMIM:261600)
- COL11A2: Autosomal recessive otospondylomegaepiphyseal dysplasia (ORPHA:1427)
- PEX14: Infantile Refsum disease (ORPHA:772, occasional); Neonatal adrenoleukodystrophy (ORPHA:44, frequent); Zellweger syndrome (ORPHA:912, frequent)
- FKTN: Congenital muscular dystrophy, Fukuyama type (ORPHA:272, occasional); Muscle-eye-brain disease (ORPHA:588, frequent); muscular dystrophy-dystroglycanopathy (congenital with brain and eye anomalies), type A1 (OMIM:236670); 2 more
- WNT3: Tetraamelia-multiple malformations syndrome (ORPHA:3301, frequent); tetraamelia syndrome 1 (OMIM:273395, 1/3)
- ATP5F1D: Isolated ATP synthase deficiency (ORPHA:254913, occasional)
- GALM (galactose mutarotase): galactosemia 4 (OMIM:618881, 2/8); Galactose mutarotase deficiency (ORPHA:570422, frequent)
- FAM50A: Armfield syndrome (OMIM:300261, occasional)
- PAX6 (paired box 6): Morning glory disc anomaly (ORPHA:35737, occasional); WAGR syndrome (ORPHA:893, frequent); Foveal hypoplasia-presenile cataract syndrome (ORPHA:2253, very frequent); 3 more
- CYP4F22: Lamellar ichthyosis (ORPHA:313, very rare)
- PTH: hypoparathyroidism, familial isolated 1 (OMIM:146200)
- TKT: Transketolase deficiency (ORPHA:488618, frequent)
- BUB1: Mosaic variegated aneuploidy syndrome (ORPHA:1052, very frequent)
- INPP5K: muscular dystrophy, congenital, with cataracts and impaired intellectual development (OMIM:617404, 12/12)
- SPTBN1: developmental delay, impaired speech, and behavioral abnormalities (OMIM:619475, 1/29)
- SMAD4: Myhre syndrome (OMIM:139210, 1/7); Myhre syndrome (ORPHA:2588, occasional)
- PTCH2: Gorlin syndrome (ORPHA:377, occasional)
- CCR1: Behçet disease (ORPHA:117, occasional)
- SLC25A4: Autosomal dominant progressive external ophthalmoplegia (ORPHA:254892, occasional); Congenital cataract-hypertrophic cardiomyopathy-mitochondrial myopathy syndrome (ORPHA:1369, very frequent); mitochondrial DNA depletion syndrome 12B (cardiomyopathic type), autosomal recessive (OMIM:615418, 1/1)
- LARGE1: Muscle-eye-brain disease (ORPHA:588, frequent); muscular dystrophy-dystroglycanopathy (congenital with brain and eye anomalies), type A1 (OMIM:236670); Walker-Warburg syndrome (ORPHA:899, occasional)
- ZFX: intellectual developmental disorder, X-linked, syndromic 37 (OMIM:301118, 1/18)
- BBS7: Bardet-Biedl syndrome (ORPHA:110, occasional)
- MT-ATP6: Isolated ATP synthase deficiency (ORPHA:254913, occasional)
- OCLN: pseudo-TORCH syndrome 1 (OMIM:251290, occasional)
- PTPN22: Oligoarticular juvenile idiopathic arthritis (ORPHA:85410, very rare); Vogt-Koyanagi-Harada disease (ORPHA:3437, frequent)
- SBF2: Charcot-Marie-Tooth disease type 4B2 (ORPHA:99956, occasional)
- SPTLC1: neuropathy, hereditary sensory and autonomic, type 1A (OMIM:162400, 1/1)
- UBAC2: Behçet disease (ORPHA:117, occasional)
- ABHD12: PHARC syndrome (OMIM:612674, 15/19)
- IQCB1: Senior-Loken syndrome (ORPHA:3156, occasional); Leber congenital amaurosis (ORPHA:65, frequent)
- PXDN: anterior segment dysgenesis 7 (OMIM:269400, 7/7)
- CTNNB1: Familial exudative vitreoretinopathy (ORPHA:891, occasional); Osteopathia striata-cranial sclerosis syndrome (ORPHA:2780, occasional)
- GTF2IRD2: Williams syndrome (ORPHA:904, occasional)
- DNMT1: Autosomal dominant cerebellar ataxia-deafness-narcolepsy syndrome (ORPHA:314404, occasional)
- TBR1 (T-box brain transcription factor 1): Developmental delay-language impairment-dopa responsive dystonia-parkinsonism syndrome due to 2q24 microdeletion (ORPHA:1617, frequent)
- SLC4A4: autosomal recessive proximal renal tubular acidosis (OMIM:604278, 3/3)
- RB1: Monosomy 13q14 syndrome (ORPHA:1587, frequent)
- TINF2: Dyskeratosis congenita (ORPHA:1775, occasional)
- CHD7: CHARGE syndrome (OMIM:214800, 1/3)
- NHS: Nance-Horan syndrome (ORPHA:627, very frequent)
- TRAPPC11: autosomal recessive limb-girdle muscular dystrophy type R18 (OMIM:615356, 1/8); TRAPPC11-related limb-girdle muscular dystrophy R18 (ORPHA:369840, frequent); Intellectual disability-hyperkinetic movement-truncal ataxia syndrome (ORPHA:369847, frequent)
- CTC1: Dyskeratosis congenita (ORPHA:1775, occasional)
- RREB1: 22q11.2 deletion syndrome (ORPHA:567, occasional)
- RFC4: Morimoto-Ryu-Malicdan neuromuscular syndrome (OMIM:621010, 1/1)
- BRCA1: Fanconi anemia (ORPHA:84, occasional)
- CLN3: neuronal ceroid lipofuscinosis 3 (OMIM:204200); retinitis pigmentosa 101 (OMIM:621548, 1/1)
- RAB3GAP2: Martsolf syndrome 1 (OMIM:212720, 2/2); Cataract-intellectual disability-hypogonadism syndrome (ORPHA:1387, very frequent); Warburg micro syndrome 2 (OMIM:614225, 1/1); 2 more
- SMAD3: aneurysm-osteoarthritis syndrome (OMIM:613795, 4/19)
- PHGDH: Neu-Laxova syndrome 1 (OMIM:256520)
- WHRN: Usher syndrome type 2 (ORPHA:231178, frequent)
- COL25A1: Congenital fibrosis of extraocular muscles (ORPHA:45358, occasional)
- BMP4: Stickler syndrome type 2 (ORPHA:90654, very frequent); Microphthalmia with brain and digit anomalies (ORPHA:139471, frequent)
- LZTFL1: Bardet-Biedl syndrome (ORPHA:110, occasional)
- NACC1: neurodevelopmental disorder with epilepsy, cataracts, feeding difficulties, and delayed brain myelination (OMIM:617393, 5/7)
- SMC1A: Cornelia de Lange syndrome (ORPHA:199, occasional)
- CRYGC: Cataract-microcornea syndrome (ORPHA:1377, very frequent)
- CDH23: Usher syndrome type 1 (ORPHA:231169, frequent)
- POLR1D: Treacher-Collins syndrome (ORPHA:861, occasional)
- WT1: WAGR syndrome (ORPHA:893, frequent); aniridia 1 (OMIM:106210, 2/9)
- DNMBP: cataract 48 (OMIM:618415, 12/12)
- GDF6: Leber congenital amaurosis (ORPHA:65, frequent)
- BCKDK: branched-chain keto acid dehydrogenase kinase deficiency (OMIM:614923, 1/1)
- PDE6B: retinitis pigmentosa 40 (OMIM:613801, 1/1)
- FLNA: Otopalatodigital syndrome type 2 (ORPHA:90652, occasional); otopalatodigital syndrome type 2 (OMIM:304120, 1/1)
- HIRA: 22q11.2 deletion syndrome (ORPHA:567, occasional)
- LIPH: Woolly hair (ORPHA:170, occasional)
- NOTCH2: Hajdu-Cheney syndrome (ORPHA:955, occasional)
- GTF2IRD1: Williams syndrome (ORPHA:904, occasional)
- RDH11: retinitis pigmentosa-juvenile cataract-short stature-intellectual disability syndrome (OMIM:616108, 3/3)
- FKRP: Muscle-eye-brain disease (ORPHA:588, frequent); muscular dystrophy-dystroglycanopathy (congenital with brain and eye anomalies), type A1 (OMIM:236670); Walker-Warburg syndrome (ORPHA:899, occasional); 2 more
- CNGB3 (cyclic nucleotide gated channel subunit beta 3): achromatopsia 3 (OMIM:262300)
- GJA5: chromosome 1q21.1 deletion syndrome (OMIM:612474, 3/21)
- POMT1: Muscle-eye-brain disease (ORPHA:588, frequent); muscular dystrophy-dystroglycanopathy (congenital with brain and eye anomalies), type A1 (OMIM:236670); Walker-Warburg syndrome (ORPHA:899, occasional); 1 more
- LTBP2: Weill-Marchesani syndrome (ORPHA:3449, occasional)
- PRKAG2: lethal congenital glycogen storage disease of heart (OMIM:261740, 1/5)
- PLK4: microcephaly and chorioretinopathy 2 (OMIM:616171, 2/7)
- FANCA: Fanconi anemia (ORPHA:84, occasional)
- RDH12: Leber congenital amaurosis (ORPHA:65, frequent)
- BBS10: Bardet-Biedl syndrome (ORPHA:110, occasional)
- CC2D2A: Meckel syndrome (ORPHA:564, frequent); Joubert syndrome 9 (OMIM:612285)
- TUBA1A: Congenital fibrosis of extraocular muscles (ORPHA:45358, occasional)
- TONSL: SPONASTRIME dysplasia (ORPHA:93357, occasional)
- ACTB: developmental malformations-deafness-dystonia syndrome (OMIM:607371, 1/2); Developmental malformations-deafness-dystonia syndrome (ORPHA:79107, frequent)
- NPHP4: Senior-Loken syndrome (ORPHA:3156, occasional)
- FANCM: Fanconi anemia (ORPHA:84, occasional)
- SUFU: Gorlin syndrome (ORPHA:377, occasional)
- MED25: congenital cataract-microcephaly-nevus flammeus simplex-severe intellectual disability syndrome (OMIM:616449, 4/6)
- CRPPA: Muscle-eye-brain disease (ORPHA:588, frequent); Walker-Warburg syndrome (ORPHA:899, occasional); muscular dystrophy-dystroglycanopathy (congenital with brain and eye anomalies), type A, 7 (OMIM:614643, 4/6)
- SDCCAG8: Bardet-Biedl syndrome (ORPHA:110, occasional); Senior-Loken syndrome (ORPHA:3156, occasional)
- ATP8A2: Dysequilibrium syndrome (ORPHA:1766, occasional)
- LMX1B: nail-patella syndrome (OMIM:161200)
- NCF1: Williams syndrome (ORPHA:904, occasional)
- KRT81 (keratin 81): Monilethrix (ORPHA:573, occasional)
- CBS: Homocystinuria due to cystathionine beta-synthase deficiency (ORPHA:394, occasional)
- ASPRV1: Lamellar ichthyosis (ORPHA:313, very rare)
- ANO10: Adult-onset autosomal recessive cerebellar ataxia (ORPHA:284289, occasional)
- COL4A1: Walker-Warburg syndrome (ORPHA:899, occasional); HANAC syndrome (ORPHA:73229, occasional)
- PORCN: Focal dermal hypoplasia (ORPHA:2092, occasional)
- GJB6: Clouston syndrome (OMIM:129500)
- KRT86: Monilethrix (ORPHA:573, occasional)
- ESCO2: Roberts syndrome (ORPHA:3103, frequent); Roberts-SC phocomelia syndrome (OMIM:268300)
- IL2RB: Oligoarticular juvenile idiopathic arthritis (ORPHA:85410, very rare)
- SALL2: coloboma, ocular, autosomal recessive (OMIM:216820, 2/3)
- ATPAF2: Isolated ATP synthase deficiency (ORPHA:254913, occasional)
- CRYBA4: Cataract-microcornea syndrome (ORPHA:1377, very frequent)
- PYCR1: PYCR1-related de Barsy syndrome (OMIM:614438, 2/22)
- USP9X: intellectual developmental disorder, X-linked 99, syndromic, female-restricted (OMIM:300968); X-linked female restricted facial dysmorphism-short stature-choanal atresia-intellectual disability (ORPHA:480880, occasional)
- UBAP1L: Zeitz-Han retinal dystrophy (OMIM:621558, 2/2)
- TMEM70: mitochondrial complex V (ATP synthase) deficiency, nuclear type 2 (OMIM:614052, occasional)
- IFT74: Bardet-Biedl syndrome (ORPHA:110, occasional)
- PIK3R1: SHORT syndrome (OMIM:269880)
- ALG3 (ALG3 alpha-1,3- mannosyltransferase): ALG3-CDG (ORPHA:79321, very rare)
- LRP4: Cenani-Lenz syndrome (ORPHA:3258, occasional)
- LSS: Autosomal recessive palmoplantar keratoderma and congenital alopecia (ORPHA:1366, very frequent)
- AGK: Sengers syndrome (OMIM:212350, 2/2); Congenital cataract-hypertrophic cardiomyopathy-mitochondrial myopathy syndrome (ORPHA:1369, very frequent)
- ALDOB: Hereditary fructose intolerance (ORPHA:469, very rare)
- NMNAT1: spondyloepiphyseal dysplasia, sensorineural hearing loss, impaired intellectual development, and leber congenital amaurosis (OMIM:619260, 1/3); Leber congenital amaurosis (ORPHA:65, frequent)
- PHYH: Adult Refsum disease (ORPHA:773, very frequent); adult Refsum disease (OMIM:266500)
- BRD4: Cornelia de Lange syndrome (ORPHA:199, occasional)
- PARN: Dyskeratosis congenita (ORPHA:1775, occasional)
- XPA: Xeroderma pigmentosum (ORPHA:910, frequent)
- GTF2I (general transcription factor IIi): Williams syndrome (ORPHA:904, occasional)
- SREBF1: hereditary mucoepithelial dysplasia (OMIM:158310, 4/7); IFAP syndrome 2 (OMIM:619016, 4/12)
- CLIP2: Williams syndrome (ORPHA:904, occasional)
- ADAMTS10: Weill-Marchesani syndrome 1 (OMIM:277600); Weill-Marchesani syndrome (ORPHA:3449, occasional)
- PEX11B: Infantile Refsum disease (ORPHA:772, occasional); Neonatal adrenoleukodystrophy (ORPHA:44, frequent); Zellweger syndrome (ORPHA:912, frequent)
- DKC1: dyskeratosis congenita, X-linked (OMIM:305000); Cataracts, Hearing Impairment, Nephrotic Syndrome, and Enterocolitis 1 (OMIM:301108, 10/15); Dyskeratosis congenita (ORPHA:1775, occasional)
- ALOX12B: Lamellar ichthyosis (ORPHA:313, very rare)
- APOA1: hypoalphalipoproteinemia, primary, 2 (OMIM:618463, 1/5)
- MAF: Aymé-Gripp syndrome (ORPHA:1272, frequent); Cataract-microcornea syndrome (ORPHA:1377, very frequent)
- SALL4: Acro-renal-ocular syndrome (ORPHA:959, occasional); Duane-radial ray syndrome (OMIM:607323)
- SIL1: Marinesco-Sjögren syndrome (ORPHA:559, very frequent)
- IFT172: Bardet-Biedl syndrome (ORPHA:110, occasional)
- ALMS1: Alström syndrome (ORPHA:64, frequent); Leber congenital amaurosis (ORPHA:65, frequent)
- GNAS: Pseudohypoparathyroidism type 1A (ORPHA:79443, frequent); Pseudohypoparathyroidism type 1C (ORPHA:79444, frequent); Pseudohypoparathyroidism type 1B (ORPHA:94089, frequent); 3 more
- PSAT1: Neu-Laxova syndrome 2 (OMIM:616038, 2/7)
- ERCC4: Cockayne syndrome type 1 (ORPHA:90321, frequent); Fanconi anemia (ORPHA:84, occasional); Xeroderma pigmentosum (ORPHA:910, frequent)
- BRF1: cerebellar-facial-dental syndrome (OMIM:616202, 1/6); Cerebellar-facial-dental syndrome (ORPHA:444072, occasional)
- OAT: Gyrate atrophy of choroid and retina (ORPHA:414, frequent)
- PLCG2: autoinflammation-PLCG2-associated antibody deficiency-immune dysregulation (OMIM:614878, 1/2)
- SETD2: Rabin-Pappas syndrome (OMIM:620155, 2/12)
- MYSM1: Congenital progressive bone marrow failure-B-cell immunodeficiency-skeletal dysplasia syndrome (ORPHA:508542, occasional)
- BCS1L: mitochondrial complex III deficiency nuclear type 1 (OMIM:124000)
- NEU1: sialidosis type 2 (OMIM:256550); Juvenile sialidosis type 2 (ORPHA:93399, frequent); Sialidosis type 1 (ORPHA:812, occasional); 1 more
- HLA-DRB1: Sarcoidosis (ORPHA:797, occasional); Vogt-Koyanagi-Harada disease (ORPHA:3437, frequent)
- POMK: muscular dystrophy-dystroglycanopathy (congenital with brain and eye anomalies), type a, 12 (OMIM:615249); Walker-Warburg syndrome (ORPHA:899, occasional); Congenital muscular dystrophy with cerebellar involvement (ORPHA:370959, occasional)
- ADAMTSL4: Isolated ectopia lentis (ORPHA:1885, occasional); ectopia lentis et pupillae (OMIM:225200)
- CYP27A1: cerebrotendinous xanthomatosis (OMIM:213700)
- COL9A2: Autosomal recessive Stickler syndrome (ORPHA:250984, frequent)
- CEP164 (centrosomal protein 164): Senior-Loken syndrome (ORPHA:3156, occasional)
- CNBP: Proximal myotonic myopathy (ORPHA:606, very frequent)
- FOXC1: Isolated aniridia (ORPHA:250923, frequent)
- PRUNE1: neurodevelopmental disorder with microcephaly, hypotonia, and variable brain anomalies (OMIM:617481, 3/9); PRUNE1-related neurological syndrome (ORPHA:544469, occasional)
- BRCC3: Moyamoya angiopathy-short stature-facial dysmorphism-hypergonadotropic hypogonadism syndrome (ORPHA:280679, frequent)
- PNPLA6: Laurence-Moon syndrome (ORPHA:2377, occasional)
- ATP5F1E: Isolated ATP synthase deficiency (ORPHA:254913, occasional)
- COX7B: linear skin defects with multiple congenital anomalies 1 (OMIM:309801, 1/11)
- PIK3CA: Cowden syndrome 5 (OMIM:615108)
- ADGRV1: Usher syndrome type 2 (ORPHA:231178, frequent)
- PEX7: Adult Refsum disease (ORPHA:773, very frequent); peroxisome biogenesis disorder 9B (OMIM:614879); adult Refsum disease (OMIM:266500)
- SUMF1 (sulfatase modifying factor 1): Multiple sulfatase deficiency (ORPHA:585, frequent)
- GABRD (gamma-aminobutyric acid type A receptor subunit delta): 1p36 deletion syndrome (ORPHA:1606, occasional)
- GTF2H5: trichothiodystrophy 3, photosensitive (OMIM:616395, 2/3)
- KRT71: Woolly hair (ORPHA:170, occasional)
- SLC40A1: hemochromatosis type 4 (OMIM:606069)
- LRAT: Leber congenital amaurosis (ORPHA:65, frequent)
- EIF4H: Williams syndrome (ORPHA:904, occasional)
- TERC: Dyskeratosis congenita (ORPHA:1775, occasional)
- KRT25: Woolly hair (ORPHA:170, occasional)
- CRYBA2: cataract 42 (OMIM:115900, 10/10)
- ERCC5: xeroderma pigmentosum group G (OMIM:278780, 1/1); Xeroderma pigmentosum (ORPHA:910, frequent); COFS syndrome (ORPHA:1466, very frequent)
- APC (APC regulator of Wnt signaling pathway): Cenani-Lenz syndrome (ORPHA:3258, occasional)
- DOCK6: Adams-Oliver syndrome (ORPHA:974, frequent)
- TMEM231: Meckel syndrome (ORPHA:564, frequent)
- PDZD7: Usher syndrome type 2 (ORPHA:231178, frequent)
- PTPN2: Oligoarticular juvenile idiopathic arthritis (ORPHA:85410, very rare)
- STX1A: Williams syndrome (ORPHA:904, occasional)
- LRP2: Donnai-Barrow syndrome (OMIM:222448, 1/4)
- CPT2: carnitine palmitoyl transferase II deficiency, neonatal form (OMIM:608836)
- COL4A4: autosomal recessive Alport syndrome (OMIM:203780)
- GALE: thrombocytopenia 13, syndromic (OMIM:620776, 2/4)
- MRPS28: combined oxidative phosphorylation deficiency 47 (OMIM:618958, 1/1)
- XPC: Xeroderma pigmentosum (ORPHA:910, frequent)
- PHF6: Borjeson-Forssman-Lehmann syndrome (ORPHA:127, occasional)
- TMEM107 (transmembrane protein 107): Meckel syndrome (ORPHA:564, frequent)
- FAS: Behçet disease (ORPHA:117, occasional); Vogt-Koyanagi-Harada disease (ORPHA:3437, frequent)
- FTL: Hereditary hyperferritinemia-cataract syndrome (ORPHA:163, very frequent); Genetic hyperferritinemia without iron overload (ORPHA:254704, very rare); hereditary hyperferritinemia with congenital cataracts (OMIM:600886, 6/8)
- ERAP1: Behçet disease (ORPHA:117, occasional)
- RERE (arginine-glutamic acid dipeptide repeats): 1p36 deletion syndrome (ORPHA:1606, occasional)
- COL4A5: X-linked Alport syndrome (ORPHA:88917, occasional); X-linked Alport syndrome-diffuse leiomyomatosis (ORPHA:1018, frequent)
- TBC1D24: DOORS syndrome (ORPHA:79500, very rare); DOORS syndrome (OMIM:220500)
- AMACR: Congenital bile acid synthesis defect type 4 (ORPHA:79095, occasional); alpha-methylacyl-CoA racemase deficiency (OMIM:614307, 1/1)
- PTEN: Proteus-like syndrome (ORPHA:2969, frequent); Cowden syndrome (ORPHA:201, occasional); Cowden syndrome 1 (OMIM:158350)
- FKBP6: Williams syndrome (ORPHA:904, occasional)
- NAXD: NAD(P)HX dehydratase deficiency (ORPHA:555402, occasional); NAD(P)HX dehydratase deficiency (OMIM:618321, 1/6)
- MED27: neurodevelopmental disorder with spasticity, cataracts, and cerebellar hypoplasia (OMIM:619286, 10/15)
- COL4A6: X-linked Alport syndrome-diffuse leiomyomatosis (ORPHA:1018, frequent)
- SC5D (sterol-C5-desaturase): Lathosterolosis (ORPHA:46059, very frequent); lathosterolosis (OMIM:607330, 2/2)
- BBS12: Bardet-Biedl syndrome (ORPHA:110, occasional)
- USP45: Leber congenital amaurosis (ORPHA:65, frequent)
- CRYBB2: Cataract-microcornea syndrome (ORPHA:1377, very frequent)
- PEX26 (peroxisomal biogenesis factor 26): Infantile Refsum disease (ORPHA:772, occasional); peroxisome biogenesis disorder 7A (Zellweger) (OMIM:614872, 1/1); Neonatal adrenoleukodystrophy (ORPHA:44, frequent); 1 more
- DPAGT1: DPAGT1-congenital disorder of glycosylation (OMIM:608093)
- RAB18 (RAB18, member RAS oncogene family): Warburg micro syndrome 3 (OMIM:614222, 12/12); Micro syndrome (ORPHA:2510, very frequent)
- IL2RA: Oligoarticular juvenile idiopathic arthritis (ORPHA:85410, very rare)
- TTC8: Bardet-Biedl syndrome (ORPHA:110, occasional)
- XRCC4: short stature, microcephaly, and endocrine dysfunction (OMIM:616541, occasional)
- HCCS: linear skin defects with multiple congenital anomalies 1 (OMIM:309801, 1/11)
- LAMB2: LAMB2-related infantile-onset nephrotic syndrome (OMIM:614199, 3/12); Pierson syndrome (OMIM:609049, 3/4); Pierson syndrome (ORPHA:2670, frequent)
- ERCC8: Cockayne syndrome type 3 (ORPHA:90324, occasional); Cockayne syndrome type 1 (ORPHA:90321, frequent); Cockayne syndrome type 1 (OMIM:216400, 1/1)
- ABCA12: Harlequin ichthyosis (ORPHA:457, occasional); Lamellar ichthyosis (ORPHA:313, very rare)
- NOP10: Cataracts, Hearing Impairment, Nephrotic Syndrome, and Enterocolitis 2 (OMIM:620425, 2/2); Dyskeratosis congenita (ORPHA:1775, occasional)
- TWNK: Autosomal dominant progressive external ophthalmoplegia (ORPHA:254892, occasional); progressive external ophthalmoplegia with mitochondrial DNA deletions, autosomal dominant 3 (OMIM:609286, occasional); sensory ataxic neuropathy, dysarthria, and ophthalmoparesis (OMIM:607459, occasional); 1 more
- CCDC28B: Bardet-Biedl syndrome 1 (OMIM:209900, 2/13)
- KRT74: Woolly hair (ORPHA:170, occasional)
- KRT83: Monilethrix (ORPHA:573, occasional)
- RPGRIP1 (RPGR interacting protein 1): Meckel syndrome (ORPHA:564, frequent); Leber congenital amaurosis 6 (OMIM:613826, 1/9); Leber congenital amaurosis (ORPHA:65, frequent)
- ALDH6A1: methylmalonate semialdehyde dehydrogenase deficiency (OMIM:614105)
- SLC25A13 (solute carrier family 25 member 13): Neonatal intrahepatic cholestasis due to citrin deficiency (ORPHA:247598, very rare)
- CRYGD: Cataract-microcornea syndrome (ORPHA:1377, very frequent)
- PEX1: peroxisome biogenesis disorder 1A (Zellweger) (OMIM:214100); Infantile Refsum disease (ORPHA:772, occasional); Neonatal adrenoleukodystrophy (ORPHA:44, frequent); 1 more
- RECQL4: Rothmund-Thomson syndrome type 2 (OMIM:268400, 2/41)
- RNH1: encephalitis, acute, infection-induced, susceptibility to, 12 (OMIM:620461, 2/2)
- GSR: hemolytic anemia due to glutathione reductase deficiency (OMIM:618660, 3/3)
- TRIP13: Mosaic variegated aneuploidy syndrome (ORPHA:1052, very frequent)
- POMT2: Muscle-eye-brain disease (ORPHA:588, frequent); muscular dystrophy-dystroglycanopathy (congenital with brain and eye anomalies), type A1 (OMIM:236670); Walker-Warburg syndrome (ORPHA:899, occasional); 2 more
- HMBS: ENCEPHALOPATHY, PORPHYRIA-RELATED (OMIM:620704, 2/3)
- MSL2: Karayol-Borroto-Haghshenas neurodevelopmental syndrome (OMIM:620985, 1/1)
- SMG8: Alzahrani-Kuwahara syndrome (OMIM:619268, 3/8)
- GBA2: Autosomal recessive spastic paraplegia type 46 (ORPHA:320391, very frequent); hereditary spastic paraplegia 46 (OMIM:614409, 4/5)
- GJB3: Erythrokeratodermia variabilis (ORPHA:317, frequent)
- HNRNPA2B1: Inclusion body myopathy with Paget disease of bone and frontotemporal dementia (ORPHA:52430, occasional)
- MITF: coloboma, osteopetrosis, microphthalmia, macrocephaly, albinism, and deafness (OMIM:617306, 1/2)
- HYAL2: Muggenthaler-Chowdhury-Chioza syndrome (OMIM:621063, 1/5)
- OPA3: optic atrophy 3 (OMIM:165300, 37/45); Autosomal dominant optic atrophy and cataract (ORPHA:67036, frequent)
- STAT4: Behçet disease (ORPHA:117, occasional); Oligoarticular juvenile idiopathic arthritis (ORPHA:85410, very rare)
- GP1BB: 22q11.2 deletion syndrome (ORPHA:567, occasional)
- CABP4: Leber congenital amaurosis (ORPHA:65, frequent)
- PCDH15: Usher syndrome type 1 (ORPHA:231169, frequent)
- CREBBP: Menke-Hennekam syndrome 1 (OMIM:618332, 2/24); Rubinstein-Taybi syndrome due to 16p13.3 microdeletion (ORPHA:353281, very rare); Rubinstein-Taybi syndrome due to CREBBP mutations (OMIM:180849); 1 more
- SLF2: Atelis syndrome 1 (OMIM:620184, 1/7)
- PEX13: Infantile Refsum disease (ORPHA:772, occasional); Neonatal adrenoleukodystrophy (ORPHA:44, frequent); peroxisome biogenesis disorder 11B (OMIM:614885); 1 more
- DDB2: Xeroderma pigmentosum (ORPHA:910, frequent)
- VCP: Inclusion body myopathy with Paget disease of bone and frontotemporal dementia (ORPHA:52430, occasional)
- COQ6: Full schwannomatosis (ORPHA:93921, occasional)
- IFT80 (intraflagellar transport 80): Short rib-polydactyly syndrome, Verma-Naumoff type (ORPHA:93271, occasional)
- DLL4: Adams-Oliver syndrome (ORPHA:974, frequent)
- STX16: Pseudohypoparathyroidism type 1B (ORPHA:94089, frequent)
- GEMIN4: neurodevelopmental disorder with microcephaly, cataracts, and renal abnormalities (OMIM:617913, 3/3)
- BBS9: Bardet-Biedl syndrome (ORPHA:110, occasional); Bardet-Biedl syndrome 9 (OMIM:615986, 1/2)
- LIM2: cataract 19 multiple types (OMIM:615277, 10/10)
- BLTP1: Alkuraya-Kucinskas syndrome (OMIM:617822)
- ARVCF: 22q11.2 deletion syndrome (ORPHA:567, occasional)
- GMPPB: muscular dystrophy-dystroglycanopathy (congenital with brain and eye anomalies), type A14 (OMIM:615350, 3/8); muscular dystrophy-dystroglycanopathy type B14 (OMIM:615351, 1/4); autosomal recessive limb-girdle muscular dystrophy type 2T (OMIM:615352, 1/3); 3 more
- ALDH18A1: autosomal recessive complex spastic paraplegia type 9B (OMIM:616586, 1/6); hereditary spastic paraplegia 9A (OMIM:601162, 2/16); ALDH18A1-related De Barsy syndrome (ORPHA:35664, very frequent); 1 more
- MEFV: Behçet disease (ORPHA:117, occasional)
- ATP11A: leukodystrophy, hypomyelinating, 24 (OMIM:619851, 1/1)
- NOD2: Blau syndrome (ORPHA:90340, frequent); Blau syndrome (OMIM:186580)
- KCTD1: Scalp-ear-nipple syndrome (ORPHA:2036, frequent); scalp-ear-nipple syndrome (OMIM:181270, 1/17)
- WDR35: Short rib-polydactyly syndrome, Verma-Naumoff type (ORPHA:93271, occasional)
- JMJD1C: 22q11.2 deletion syndrome (ORPHA:567, occasional)
- DACT1: Townes-Brocks syndrome (ORPHA:857, occasional)
- ALG8: ALG8-CDG (ORPHA:79325, frequent)
- SKI: 1p36 deletion syndrome (ORPHA:1606, occasional)
- TGFBI: granular corneal dystrophy type I (OMIM:121900)
- IARS2: Cataract-growth hormone deficiency-sensory neuropathy-sensorineural hearing loss-skeletal dysplasia syndrome (ORPHA:436174, very frequent); cataract-growth hormone deficiency-sensory neuropathy-sensorineural hearing loss-skeletal dysplasia syndrome (OMIM:616007, 4/4); Leigh syndrome (ORPHA:506, very rare)
- APC2: Sotos syndrome (ORPHA:821, very rare)
- MED11: neurodegeneration with developmental delay, early respiratory failure, myoclonic seizures, and brain abnormalities (OMIM:620327, 1/5)
- KCNJ13: Leber congenital amaurosis 16 (OMIM:614186, 3/3); Leber congenital amaurosis (ORPHA:65, frequent); snowflake vitreoretinal degeneration (OMIM:193230, 5/6)
- POLR1A: leukodystrophy, hypomyelinating, 27 (OMIM:620675, 1/4)
- SPATA7 (spermatogenesis associated 7): Leber congenital amaurosis (ORPHA:65, frequent)
- WDR19: Senior-Loken syndrome (ORPHA:3156, occasional); asphyxiating thoracic dystrophy 5 (OMIM:614376, 1/1)
- KIF11 (kinesin family member 11): Microcephaly-chorioretinopathy-lymphedema syndrome (ORPHA:2526, occasional); microcephaly with or without chorioretinopathy, lymphedema, or impaired intellectual development (OMIM:152950)
- GNPAT: rhizomelic chondrodysplasia punctata type 2 (OMIM:222765, 1/1)
- HNRNPA1: Inclusion body myopathy with Paget disease of bone and frontotemporal dementia (ORPHA:52430, occasional)
- TRIM32: Bardet-Biedl syndrome (ORPHA:110, occasional)
- KCNH1: Zimmermann-Laband syndrome 1 (OMIM:135500); Zimmermann-Laband syndrome (ORPHA:3473, occasional)
- MBTPS1: spondyloepiphyseal dysplasia, kondo-fu type (OMIM:618392, 1/1); cataract, alopecia, oral mucosal disorder, and psoriasis-like syndrome (OMIM:621252, 2/2)
- KCNN3: Zimmermann-Laband syndrome (ORPHA:3473, occasional)
- ATP6V1B2: DOORS syndrome (ORPHA:79500, very rare); Zimmermann-Laband syndrome (ORPHA:3473, occasional)
- POLR1C: Treacher-Collins syndrome (ORPHA:861, occasional)
- EIF2B2: leukoencephalopathy with vanishing white matter 2 (OMIM:620312, 1/1)
- BRCA2: Fanconi anemia (ORPHA:84, occasional)
- BBS5: Bardet-Biedl syndrome (ORPHA:110, occasional)
- MAP2K2: cardiofaciocutaneous syndrome 4 (OMIM:615280, 1/1)
- P3H2: myopia, high, with cataract and vitreoretinal degeneration (OMIM:614292, 11/13)
- DHCR7: Smith-Lemli-Opitz syndrome (ORPHA:818, occasional); Smith-Lemli-Opitz syndrome (OMIM:270400)
- FDXR: Optic atrophy-ataxia-peripheral neuropathy-global developmental delay syndrome (ORPHA:543470, occasional); multiple mitochondrial dysfunctions syndrome 9B (OMIM:620887, 2/6)
- TCTN2: Meckel syndrome (ORPHA:564, frequent)
- ZBTB20: Intellectual disability-cataracts-calcified pinnae-myopathy syndrome (ORPHA:3042, very frequent)
- FANCB: Fanconi anemia (ORPHA:84, occasional)
- PHOX2A: Congenital fibrosis of extraocular muscles (ORPHA:45358, occasional)
- ELN: Williams syndrome (ORPHA:904, occasional)
- AMER1: Osteopathia striata-cranial sclerosis syndrome (ORPHA:2780, occasional)
- B9D1: Meckel syndrome (ORPHA:564, frequent)
- OPA1: Autosomal dominant optic atrophy, classic form (ORPHA:98673, very rare)
- TRPV4: Metatropic dysplasia (ORPHA:2635, occasional)
- INPP5E: MORM syndrome (ORPHA:75858, frequent); MORM syndrome (OMIM:610156)
- VAC14: Yunis-Varon syndrome (ORPHA:3472, frequent)
- OTX2: syndromic microphthalmia type 5 (OMIM:610125, 2/4); Leber congenital amaurosis (ORPHA:65, frequent)
- IL10 (interleukin 10): Behçet disease (ORPHA:117, occasional)
- RRP12: Idiopathic Basal Ganglia Calcification 11 (OMIM:621452, 1/5)
- FZD4: Familial exudative vitreoretinopathy (ORPHA:891, occasional); Retinopathy of prematurity (ORPHA:90050, occasional); Persistent hyperplastic primary vitreous (ORPHA:91495, very frequent)
- SCLT1: Bardet-Biedl syndrome (ORPHA:110, occasional)
- EED: Cohen-Gibson syndrome (OMIM:617561, 1/1)
- HMX1: oculoauricular syndrome (OMIM:612109, 3/3)

Genes in whose patients this phenotype was looked for and not seen (11):
- SETD2 : autosomal dominant intellectual developmental disorder 70 (OMIM:620157, 0/3)
- SMPX (small muscle protein X-linked): myopathy, distal, 7, adult-onset, X-linked (OMIM:301075, 0/10)
- RPE65 : Leber congenital amaurosis 2 (OMIM:204100, 0/13)
- RHO : retinitis pigmentosa 4 (OMIM:613731, 0/2)
- HSPA9 (heat shock protein family A (Hsp70) member 9): even-plus syndrome (OMIM:616854, 0/3)
- COL9A2 : Stickler syndrome, type 5 (OMIM:614284, 0/8)
- CRYAB : dilated cardiomyopathy 1II (OMIM:615184, 0/1)
- EMILIN1 (elastin microfibril interfacer 1): arterial tortuosity-bone fragility syndrome (OMIM:620908, 0/3)
- EPG5 : neurodevelopmental disorder with parkinsonism or other movement abnormalities (OMIM:621506, 0/20)
- MFRP (membrane frizzled-related protein): isolated microphthalmia 5 (OMIM:611040, 0/4)
- MED16 : Guillouet-Gordon syndrome (OMIM:621220, 0/17)

Further genes annotated to more specific terms (204):
AARS1, ABCA2, ABCA4, ABHD5, ACADS, ADA2, ADAMTS18, ADNP, AGBL5, AHI1, AHR, ANAPC1, ARHGEF18, ARL2BP, ARL3, ARPC4, ATP7B, BEST1, BFSP1, BFSP2, CA4, CARS1, CDHR1, CERKL, CFAP20,
CFAP410, CHD6, CHM, CHMP4B, CLRN1, CNGA1, CNGB1, COL4A3, COQ8B, CRYAB, CRYBA1, CRYBB3, CRYGB, CRYGS, CYP1B1, DBR1, DHDDS, EFEMP1, EHMT1, ENTPD1, EPHA2, ETFA, ETFB, ETFDH, EYS,
FAM111A, FAM161A, FAM177A1, FBLN5, FSCN2, FSD1L, FYCO1, FZD5, GATA1, GCNT2, GJA3, GTF2E2, GTPBP2, GUCA1B, HEATR3, HGSNAT, HKDC1, HS2ST1, HSF4, HYCC1, IDH1, IDH3A, IDH3B, IFT43, IFT88,
IMPG1, IMPG2, ITM2B, KCNA4, KIAA1549, KIF1B, KIZ, KLHL7, KMT2C, LEMD2, MAFA, MAK, MECP2, MED16, MERTK, MIP, MIR184, MIR204, MPLKIP, MSMO1, MT-CO1, MT-CO2, MT-CO3, MT-CYB, MT-ND1,
MT-ND5, MT-ND6, MT-TC, MT-TF, MT-TH, MT-TK, MT-TL1, MT-TL2, MT-TQ, MT-TS1, MT-TS2, MT-TV, MT-TW, MTAP, MYH9, NAA60, NEK2, NHEJ1, NRL, NUP188, OFD1, PANK4, PCARE, PDE6A, PDE6G,
PIGY, PIK3C2A, PITX2, POLR3GL, PRCD, PRG4, PROM1, PRPF3, PRPF31, PRPF4, PRPF6, PRPF8, PSMC3, RBP3, REEP6, RET, RGR, RHO, RIC1, RLBP1, RNF113A, RNU4-2, RNU6-1, RNU6-2, RNU6-8,
RNU6-9, ROM1, RP1, RP1L1, RPGR, RPL11, RPL15, RPL18, RPL26, RPL27, RPL31, RPL35, RPL35A, RPL5, RPL8, RPL9, RPS10, RPS15A, RPS17, RPS19, RPS20, RPS24, RPS26, RPS27, RPS28,
RPS29, RPS7, RTN4IP1, SAG, SAXO6, SEC23A, SEC31A, SEMA4A, SIPA1L3, SLC33A1, SLC7A14, SMC5, SNRNP200, SNUPN, SUPT7L, TAOK1, TARS1, TELO2, TGM3, TMEM127, TOPORS, TSR2, TUB, UBE2A, UNC45B,
VHL, VIM, VPS4A, ZNF513
